vertebral transformation
Mus musculus, Mouse Genome Informatics, Mammalian Phenotype annotations of single-gene genotypes

homeotic transformation of a specific vertebrae to adopt the fate of another

Identifier: MP:0003036
Synonyms: transitional vertebrae; vertebral homeotic transformation
Parent terms: is a abnormal vertebrae morphology
Child terms with annotated genes: caudal vertebral transformation (9); cervical vertebral transformation (47); lumbar vertebral transformation (42); sacral vertebral transformation (22); thoracic vertebral transformation (53)

Genes whose perturbation gives this phenotype (66):
- Jmjd1c (jumonji domain containing 1C): Jmjd1c<tm1a(EUCOMM)Wtsi>/Jmjd1c<+>
- Asxl1 (ASXL transcriptional regulator 1): Asxl1<tm1.2Iaai>/Asxl1<tm1.2Iaai> PMID:24218140
- Acvr2b (activin receptor IIB): Acvr2b<tm1Enl>/Acvr2b<tm1Enl> PMID:16991118; Acvr2b<tm1Spo>/Acvr2b<tm1Spo> PMID:16991118; Acvr2b<tm1.1Spo>/Acvr2b<tm1.1Spo> PMID:16991118
- Mtf2 (metal response element binding transcription factor 2): Mtf2<Gt(XD143)Byg>/Mtf2<Gt(XD143)Byg> PMID:17266133; Mtf2<Gt(U3Betageo)1Ruiz>/Mtf2<Gt(U3Betageo)1Ruiz> PMID:21059868; Mtf2<tm1.1Hko>/Mtf2<tm1.1Hko> PMID:21059868
- Suz12 (SUZ12 polycomb repressive complex 2 subunit): Suz12<tm1Hko>/Suz12<+> PMID:21059868
- Kdm7a (lysine (K)-specific demethylase 7A): Kdm7a<tm1a(EUCOMM)Wtsi>/Kdm7a<tm1a(EUCOMM)Wtsi>
- Rarg (retinoic acid receptor, gamma): Rarg<tm1Ipc>/Rarg<tm1Ipc> PMID:8388780
- Cbx5 (chromobox 5): Cbx5<tm1a(EUCOMM)Wtsi>/Cbx5<tm1a(EUCOMM)Wtsi>
- Emsy (EMSY, BRCA2-interacting transcriptional repressor): Emsy<em1(IMPC)Ccpcz>/Emsy<+>
- Scaf11 (SR-related CTD-associated factor 11): Scaf11<em1(IMPC)Wtsi>/Scaf11<em1(IMPC)Wtsi>
- Thap11 (THAP domain containing 11): Thap11<em1Poche>/Thap11<em1Poche> PMID:35013307
- Mirc1: Mirc1<tm1.2Tyj>/Mirc1<tm1.2Tyj> PMID:26029871; Mirc1<tm3.1Aven>/Mirc1<tm3.1Aven> PMID:26029871
- Mllt3 (myeloid/lymphoid or mixed-lineage leukemia; translocated to, 3): Mllt3<tm1.1Thr>/Mllt3<tm1.1Thr> PMID:12242306; Mllt3<tm1Thr>/Mllt3<tm1Thr> PMID:12242306
- Tmem273 (transmembrane protein 273): Tmem273<em1(IMPC)Ccpcz>/Tmem273<em1(IMPC)Ccpcz>
- Cyp26a1 (cytochrome P450, family 26, subfamily a, polypeptide 1): Cyp26a1<tm1.1Hmd>/Cyp26a1<tm1.1Hmd> PMID:11157777
- Sytl1 (synaptotagmin-like 1): Sytl1<tm1a(KOMP)Wtsi>/Sytl1<tm1a(KOMP)Wtsi> PMID:24652767
- Rara (retinoic acid receptor, alpha): Rara<tm1Ipc>/Rara<tm1Ipc> PMID:9240560
- Phc2 (polyhomeotic 2): Phc2<tm1Hko>/Phc2<tm1Hko> PMID:16024804; Phc2<tm1Hko>/Phc2<tm1Hko> PMID:24091011; Phc2<tm2.1Hko>/Phc2<tm2.1Hko> PMID:24091011; 4 more
- L3mbtl2 (L3MBTL2 polycomb repressive complex 1 subunit): L3mbtl2<tm2a(EUCOMM)Wtsi>/L3mbtl2<+>
- Mau2 (MAU2 sister chromatid cohesion factor): Mau2<tm1b(KOMP)Wtsi>/Mau2<+>
- Tasp1 (taspase, threonine aspartase 1): Tasp1<tm1.1Jjdh>/Tasp1<tm1.1Jjdh> PMID:16951254
- 1110059G10Rik (RIKEN cDNA 1110059G10 gene): 1110059G10Rik<tm1a(KOMP)Wtsi>/1110059G10Rik<tm1a(KOMP)Wtsi>
- Pitx1 (paired-like homeodomain transcription factor 1): Pitx1<em1(IMPC)Wtsi>/Pitx1<+>
- Ppp5c (protein phosphatase 5, catalytic subunit): Ppp5c<tm1a(EUCOMM)Wtsi>/Ppp5c<tm1a(EUCOMM)Wtsi> PMID:24652767
- Cul9 (cullin 9): Cul9<em1(IMPC)Ccpcz>/Cul9<em1(IMPC)Ccpcz>
- Marveld3 (MARVEL (membrane-associating) domain containing 3): Marveld3<em1(IMPC)Ccpcz>/Marveld3<em1(IMPC)Ccpcz>
- Mex3b (mex3 RNA binding family member B): Mex3b<tm1b(KOMP)Wtsi>/Mex3b<tm1b(KOMP)Wtsi>
- Cbx2 (chromobox 2): Cbx2<tm1Cim>/Cbx2<tm1Cim> PMID:9043087; Cbx2<tm1Ykf>/Cbx2<tm1Ykf> PMID:9641679; Cbx2<tm1Ykf>/Cbx2<+> PMID:9641679
- Phf19 (PHD finger protein 19): Phf19<tm1.1Ldc>/Phf19<tm1.1Ldc> PMID:32821835
- Bmpr2 (bone morphogenetic protein receptor type 2): Bmpr2<tm1Kmi>/Bmpr2<+> PMID:15542835
- Btg2 (BTG anti-proliferation factor 2): Btg2<tm1Spo>/Btg2<tm1Spo> PMID:15542835; Btg2<tm1Spo>/Btg2<+> PMID:15542835
- Scmh1 (Scm polycomb group homolog 1): Scmh1<tm1Hko>/Scmh1<tm1Hko> PMID:17215307
- Supt5 (suppressor of Ty 5, DSIF elongation factor subunit): Supt5<tm2a(KOMP)Wtsi>/Supt5<+>
- Cdx2 (caudal type homeobox 2): Cdx2<tm1Fbe>/Cdx2<+> PMID:9052785; Cdx2<tm1Mmt>/Cdx2<+> PMID:10383162
- Dph6 (diphthamine biosynthesis 6): Dph6<tm1a(KOMP)Wtsi>/Dph6<tm1a(KOMP)Wtsi>
- Efna1 (ephrin A1): Efna1<tm1a(EUCOMM)Wtsi>/Efna1<tm1a(EUCOMM)Wtsi> PMID:24652767
- Zbtb16 (zinc finger and BTB domain containing 16): Zbtb16<tm1Ppp>/Zbtb16<tm1Ppp> PMID:10835630
- Zic3 (zinc finger protein of the cerebellum 3): Zic3<tm1Bca>/Zic3<tm1Bca> PMID:11959836; Zic3<tm1Bca>/Y PMID:11959836; Zic3<tm1Bca>/Zic3<+> PMID:11959836
- Rarb (retinoic acid receptor, beta): Rarb<tm1Mma>/Rarb<tm1Mma> PMID:9240560
- Cog6 (component of oligomeric golgi complex 6): Cog6<tm1a(EUCOMM)Wtsi>/Cog6<tm1a(EUCOMM)Wtsi>
- Gt(ROSA)26Sor (gene trap ROSA 26, Philippe Soriano): Gt(ROSA)26Sor<tm1.1(Phc2*,EGFP)Hko>/Gt(ROSA)26Sor<+> PMID:24091011
- Psip1 (PC4 and SFRS1 interacting protein 1): Psip1<Gt(betageo)1Hgs>/Psip1<Gt(betageo)1Hgs> PMID:16980622
- Kat2a (K(lysine) acetyltransferase 2A): Kat2a<tm3Roth>/Kat2a<tm3Roth> PMID:18430026
- Nfe2 (nuclear factor, erythroid derived 2): Nfe2<em1(IMPC)Ccpcz>/Nfe2<+>
- Hbs1l (Hbs1-like (S. cerevisiae)): Hbs1l<tm1a(KOMP)Wtsi>/Hbs1l<tm1a(KOMP)Wtsi> PMID:30707697
- Hoxb6 (homeobox B6): Hoxb6<tm1Cka>/Hoxb6<tm1Cka> PMID:10996827
- Hoxc10 (homeobox C10): Hoxc10<tm1Emca>/Hoxc10<tm1Emca> PMID:19623272
- Cer1 (cerberus 1, DAN family BMP antagonist): Cer1<em1(IMPC)Ccpcz>/Cer1<em1(IMPC)Ccpcz>
- Amelx (amelogenin, X-linked): Amelx<em1(IMPC)Ccpcz>/Amelx<+>
- Kmt2a (lysine (K)-specific methyltransferase 2A): Kmt2a<tm1Sjk>/Kmt2a<+> PMID:7477409; Kmt2a<tm1Vss>/Kmt2a<+> PMID:11536426; Kmt2a<tm1Clgr>/Kmt2a<+> PMID:16981007
- Fgfr1 (fibroblast growth factor receptor 1): Fgfr1<tm2Jrt>/Fgfr1<tm2Jrt> PMID:9694798; Fgfr1<tm1Jrt>/Fgfr1<tm2Jrt> PMID:9694798; Fgfr1<tm4Jrt>/Fgfr1<tm4Jrt> PMID:9694798; 1 more
- Pcgf2 (polycomb group ring finger 2): Pcgf2<tm1Hko>/Pcgf2<tm1Hko> PMID:8625838
- Ski (ski proto-oncogene): Ski<tm1Cco>/Ski<tm1Cco> PMID:9284043
- Hcar1 (hydrocarboxylic acid receptor 1): Hcar1<em1(IMPC)Ccpcz>/Hcar1<em1(IMPC)Ccpcz>
- Rpl38 (ribosomal protein L38): Rpl38<Rbt>/Rpl38<+> PMID:8995757
- Bmi1 (Bmi1 proto-oncogene, polycomb ring finger): Bmi1<tm1Brn>/Bmi1<tm1Brn> PMID:7926765
- Gdf11 (growth differentiation factor 11): Gdf11<tm1Sjl>/Gdf11<tm1Sjl> PMID:10391213; Gdf11<tm1Clf>/Gdf11<tm1Clf> PMID:12546816
- Aff3 (AF4/FMR2 family, member 3): Aff3<tm1a(EUCOMM)Wtsi>/Aff3<tm1a(EUCOMM)Wtsi>
- Ring1 (ring finger protein 1): Ring1<tm1Mvi>/Ring1<tm1Mvi> PMID:11060235; Ring1<tm1Mvi>/Ring1<+> PMID:11060235
- Cdx1 (caudal type homeobox 1): Cdx1<tm1Pgr>/Cdx1<tm1Pgr> PMID:7585967
- Tm9sf4 (transmembrane 9 superfamily member 4): Tm9sf4<tm1a(KOMP)Wtsi>/Tm9sf4<tm1a(KOMP)Wtsi>
- Tent4a (terminal nucleotidyltransferase 4A): Tent4a<tm1b(EUCOMM)Hmgu>/Tent4a<tm1b(EUCOMM)Hmgu>
- Pgap1 (post-GPI attachment to proteins 1): Pgap1<oto>/Pgap1<oto> PMID:10529425; Pgap1<oto>/Pgap1<+> PMID:10529425
- Wnt3a (WNT family member 3A): Wnt3a<em1(IMPC)Ccpcz>/Wnt3a<+>
- Mbd1 (methyl-CpG binding domain protein 1): Mbd1<em1(IMPC)Wtsi>/Mbd1<em1(IMPC)Wtsi>
- Hoxb9 (homeobox B9): Hoxb9<tm1Mrc>/Hoxb9<tm1Mrc> PMID:9013929

Further genes annotated to more specific terms (55):
- Asxl2 (ASXL transcriptional regulator 2)
- Bmper (BMP-binding endothelial regulator)
- Cdx4 (caudal type homeobox 4)
- Dnmt3b (DNA methyltransferase 3B)
- E2f6 (E2F transcription factor 6)
- Gsc (goosecoid homeobox)
- Hotair (HOX transcript antisense RNA (non-protein coding))
- Hoxa10 (homeobox A10)
- Hoxa11 (homeobox A11)
- Hoxa4 (homeobox A4)
- Hoxa5 (homeobox A5)
- Hoxa6 (homeobox A6)
- Hoxa9 (homeobox A9)
- Hoxb (homeobox B cluster)
- Hoxb2 (homeobox B2)
- Hoxb4 (homeobox B4)
- Hoxb5 (homeobox B5)
- Hoxb8 (homeobox B8)
- Hoxc (homeobox C cluster)
- Hoxc13 (homeobox C13)
- Hoxc4 (homeobox C4)
- Hoxc6 (homeobox C6)
- Hoxc8 (homeobox C8)
- Hoxc9 (homeobox C9)
- Hoxd11 (homeobox D11)
- Hoxd4 (homeobox D4)
- Hoxd8 (homeobox D8)
- Hoxd9 (homeobox D9)
- Kat6a (K(lysine) acetyltransferase 6A)
- Mir196a-2 (microRNA 196a-2)
- Mir196b (microRNA 196b)
- Nacc1 (nucleus accumbens associated 1, BEN and BTB (POZ) domain containing)
- Ndrg2 (N-myc downstream regulated gene 2)
- Pcgf6 (polycomb group ring finger 6)
- Pds5a (PDS5 cohesin associated factor A)
- Phc1 (polyhomeotic 1)
- Pnn (pinin)
- Rgsc498
- Rgsc576
- Rgsc677
- Rgsc756
- Rgsc776
- Rgsc825
- Rgsc848
- Rgsc906
- Rgsc955
- Rgsc987
- Rnf2 (ring finger protein 2)
- Rps7 (ribosomal protein S7)
- Sf3b1 (splicing factor 3b, subunit 1)
- Sf3b4 (splicing factor 3b, subunit 4)
- Tapt1 (transmembrane anterior posterior transformation 1)
- Tert (telomerase reverse transcriptase)
- Tshz1 (teashirt zinc finger family member 1)
- Wfikkn1 (WAP, FS, Ig, KU, and NTR-containing protein 1)
